Organism: Mus musculus
Source: miEAA, miRWalk GO mature

microRNAs (1):
- mmu-miR-181a-5p

microRNA set: GO0005858 axonemal dynein complex
